Relations of Homo sapiens APTX in curated interaction databases, through Pathway Commons

APTX interacts with A2ML1 (BioGRID) [PMID 33961781]; ALOX12B (BioGRID) [PMID 33961781]; APEX1 (BioGRID) [PMID 28986522]; ARG1 (BioGRID) [PMID 33961781]; BAD (IntAct/BioGRID) [PMID 28514442, 33961781]; BANF1 (BioGRID) [PMID 19759913]; CALCOCO1 (IntAct/BioGRID/HPRD) [PMID 16713569]; CASP14 (BioGRID) [PMID 33961781]; CD6 (BioGRID) [PMID 33961781]; CEP350 (IntAct/BioGRID/HPRD) [PMID 16713569]; CNTROB (IntAct/BioGRID/HPRD) [PMID 16713569]; CPA4 (BioGRID) [PMID 33961781]; CRBN (BioGRID) [PMID 24292625]; CSTA (BioGRID) [PMID 33961781]; CTSH (BioGRID) [PMID 33961781]; CTSV (BioGRID) [PMID 33961781]; DDX21 (BioGRID) [PMID 15367657]; ESR1 (IntAct/BioGRID) [PMID 31527615]; FLAD1 (IntAct/BioGRID) [PMID 32296183]; FLG (BioGRID) [PMID 33961781]; GRHL1 (IntAct) [PMID 35013237]; GSDMA (BioGRID) [PMID 33961781]; H2BC21 (BioGRID) [PMID 35271311]; H4C1 (BioGRID) [PMID 30804502]; H4C11 (BioGRID) [PMID 30804502].
APTX interacts with H4C12 (BioGRID) [PMID 30804502]; H4C13 (BioGRID) [PMID 30804502]; H4C14 (BioGRID) [PMID 30804502]; H4C15 (BioGRID) [PMID 30804502]; H4C16 (BioGRID) [PMID 30804502]; H4C2 (BioGRID) [PMID 30804502]; H4C3 (BioGRID) [PMID 30804502]; H4C4 (BioGRID) [PMID 30804502]; H4C5 (BioGRID) [PMID 30804502]; H4C6 (BioGRID) [PMID 30804502]; H4C8 (BioGRID) [PMID 30804502]; H4C9 (BioGRID) [PMID 30804502]; HAL (BioGRID) [PMID 33961781]; HIVEP1 (IntAct/BioGRID/HPRD) [PMID 16713569]; HSPA4 (BioGRID) [PMID 15367657]; HSPE1 (IntAct/BioGRID) [PMID 24981860]; IL36G (BioGRID) [PMID 33961781]; IMPA2 (BioGRID) [PMID 33961781]; KCNK3 (IntAct) [PMID 36012204]; KIF3A (IntAct/BioGRID) [PMID 28514442, 33961781]; KLK10 (BioGRID) [PMID 33961781]; KPRP (BioGRID) [PMID 33961781]; LCN2 (BioGRID) [PMID 33961781]; LIG3 (BioGRID) [PMID 15367657, 33961781]; LIG4 (BioGRID) [PMID 33961781].
APTX interacts with MAPKBP1 (IntAct/BioGRID/HPRD) [PMID 16713569]; MBP (IntAct/BioGRID/HPRD) [PMID 16713569]; MEAF6 (IntAct/BioGRID) [PMID 24981860]; NCCRP1 (BioGRID) [PMID 33961781]; NCL (IntAct) [PMID 15044383]; NKX2-1 (BioGRID) [PMID 28192407]; PARP1 (IntAct/BioGRID/HPRD) [PMID 15044383, 15555565, 35271311]; PICK1 (IntAct/BioGRID/HPRD) [PMID 16713569]; PLEKHA4 (BioGRID) [PMID 31091453]; PNKP (HPRD) [PMID 15367657]; PNMA1 (IntAct/BioGRID) [PMID 25416956, 25910212]; PNMA3 (IntAct/BioGRID) [PMID 32296183]; POF1B (BioGRID) [PMID 33961781]; POLB (IntAct/BioGRID) [PMID 26186194, 28514442, 33961781]; PTMA (IntAct/BioGRID) [PMID 24981860]; RAF1 (BioGRID) [PMID 36244648]; RBM8A (IntAct/BioGRID) [PMID 26496610]; RNASE7 (BioGRID) [PMID 33961781]; S100A7 (BioGRID) [PMID 33961781]; S100A7A (BioGRID) [PMID 33961781]; S100A8 (BioGRID) [PMID 33961781]; S100A9 (BioGRID) [PMID 33961781]; SDR9C7 (BioGRID) [PMID 33961781]; SERPINA3 (BioGRID) [PMID 33961781]; SERPINB12 (BioGRID) [PMID 33961781].
APTX interacts with SERPINB3 (BioGRID) [PMID 33961781]; SERPINB4 (BioGRID) [PMID 33961781]; SMTNL2 (BioGRID) [PMID 33961781]; SORT1 (IntAct/BioGRID) [PMID 26496610]; SSRP1 (BioGRID) [PMID 35271311]; SYNCRIP (IntAct/BioGRID) [PMID 26496610]; SYT17 (IntAct/BioGRID/HPRD) [PMID 16713569]; TDP1 (BioGRID) [PMID 35271311]; TGM1 (BioGRID) [PMID 33961781]; TGM3 (BioGRID) [PMID 33961781]; TP53 (IntAct/BioGRID) [PMID 15044383]; TRIM37 (IntAct/BioGRID/HPRD) [PMID 16713569]; TSPYL2 (IntAct/BioGRID/HPRD) [PMID 16713569]; TYMP (BioGRID) [PMID 33961781]; XRCC1 (BIND/IntAct/BioGRID/HPRD) [PMID 15044383, 15367657, 15380105, 15555565, 16713569, 26496610]; XRCC4 (IntAct/BioGRID/HPRD) [PMID 15380105, 16439205, 16713569, 26186194, 28514442, 33961781]; ZNF639 (IntAct/BioGRID/HPRD) [PMID 16713569]; ZRANB1 (BioGRID) [PMID 35944360].
APTX is in a complex with APLF (IntAct) [PMID 14681455, 21652643, 33087283, 34339737]; LIG3 (IntAct) [PMID 14681455, 21652643, 33087283, 34339737]; PNKP (IntAct) [PMID 14681455, 21652643, 33087283, 34339737]; POLB (IntAct) [PMID 14681455, 21652643, 33087283, 34339737]; TDP1 (IntAct) [PMID 14681455, 21652643, 33087283, 34339737]; XRCC1 (IntAct) [PMID 14681455, 21652643, 33087283, 34339737].